# primary coenzyme Q10 deficiency 4

Organism: Xenopus tropicalis
Source: Alliance of Genome Resources disease annotations
Evidence codes: IEA electronic annotation

A primary coenzyme Q10 deficiency that has material basis in an autosomal recessive mutation of the ADCK3 gene on chromosome 1q42.13.

Associated genes (2):
- coq8a (coenzyme Q8A): implicated via orthology, IEA based on COQ8 (Sce), COQ8A (Hsa), Coq8 (Dme), Coq8a (Mmu)
- coq8b (coenzyme Q8B): implicated via orthology, IEA based on COQ8 (Sce), Coq8 (Dme)

Identifier: DOID:0070241
Synonyms: autosomal recessive ataxia due to ubiquinone deficiency; autosomal recessive cerebellar ataxia type 2; autosomal recessive spinocerebellar ataxia 9; COQ10D4; COQ8A-related condition; COQ8A-RELATED DISORDERS
Parent terms: is a coenzyme Q10 deficiency disease; is a autosomal recessive cerebellar ataxia
